Disease: Bardet-Biedl syndrome 1
Species: Homo sapiens
Database: Alliance of Genome Resources disease annotations
Description: A Bardet-Biedl syndrome that has material basis in homozygous mutation in the BBS1 gene on chromosome 11q13.
Identifier: DOID:0110123
Synonyms: Bardet-Biedl syndrome type 1; BBS1; BBS1-RELATED CILIOPATHY; BBS1-RELATED CONDITION
Parent terms: is a Bardet-Biedl syndrome
Evidence codes: IAGP association of genotype and phenotype; IEA electronic annotation

Associated genes (3):
- ARL6 (ARF like GTPase 6): implicated, IAGP
- BBS1 (Bardet-Biedl syndrome 1): implicated, IAGP | implicated via orthology, IEA based on Bbs1 (Mmu)
- CCDC28B (coiled-coil domain containing 28B): implicated, IAGP
